GYPC (Homo sapiens): relations recorded in curated interaction databases

GYPC interacts with ABHD16A (IntAct/BioGRID) [PMID 32296183]; AQP6 (IntAct/BioGRID) [PMID 32296183]; ATF2 (BIND) [PMID 15546613]; CTNNB1 (BIND) [PMID 15735679]; E2F1 (BIND) [PMID 11799067, 15619620]; E2F3 (BIND) [PMID 11799067]; E2F4 (BIND) [PMID 11799067, 15525513, 15782160]; EPB41 (IntAct/HPRD) [PMID 11423550, 22449961]; ESR1 (BIND) [PMID 15345050]; FLI1 (BIND) [PMID 16007217]; FOXO3 (BIND) [PMID 15688014]; GPR42 (IntAct/BioGRID) [PMID 32296183]; HIF1A (BIND) [PMID 15780936]; HRAS (BioGRID) [PMID 30442766]; JUN (BIND) [PMID 15546613]; KRAS (BioGRID) [PMID 30442766]; MBD1 (BIND) [PMID 14633992]; MBD2 (BIND) [PMID 14633992]; MBD3 (BIND) [PMID 14633992]; MECP2 (BIND) [PMID 14633992]; MPP1 (IntAct) [PMID 9305870, 17572384]; MYC (BIND) [PMID 15780936]; NRAS (BioGRID) [PMID 30442766]; PDIA3 (BioGRID/HPRD) [PMID 9153243]; PLPPR2 (IntAct/BioGRID) [PMID 32296183].
GYPC interacts with POLR2A (BIND) [PMID 15899964]; RBL2 (BIND) [PMID 15525513]; RHBDD1 (IntAct/BioGRID) [PMID 32296183]; SHISAL1 (IntAct/BioGRID) [PMID 32296183]; SLC10A6 (IntAct/BioGRID) [PMID 32296183]; SP1 (BIND) [PMID 15780936]; TAF1 (BIND) [PMID 15899964, 15988478]; TMEM14B (IntAct/BioGRID) [PMID 32296183]; TMEM88 (IntAct/BioGRID) [PMID 32296183]; TP53 (BIND) [PMID 15780936, 16009130]; TSPAN15 (IntAct/BioGRID) [PMID 32296183].
GYPC is in a complex with EPB41 (CORUM) [PMID 10831591]; MPP1 (CORUM) [PMID 10831591].